Organism: Rattus norvegicus
Source: Gene Ontology annotations
Aspect: biological process
Evidence codes: ISO sequence orthology

Genes annotated directly (1):
- Slc40a1 (solute carrier family 40 member 1): acts upstream of or within, ISO

GO term: spleen trabecula formation
The process of creating a trabecula in the spleen. A trabecula is a tissue element in the form of a small beam, strut or rod.
Identifier: GO:0060345
Synonyms: spleen trabeculation
Parent terms: is a trabecula formation; part of spleen development
